positive regulation of kidney development
Canis lupus familiaris, Gene Ontology annotations

Any process that increases the rate, frequency or extent of kidney development. Kidney development is the process whose specific outcome is the progression of the kidney over time, from its formation to the mature structure. The kidney is an organ that filters the blood and excretes the end products of body metabolism in the form of urine.

Identifier: GO:0090184
Parent terms: is a positive regulation of developmental process; is a positive regulation of multicellular organismal process; is a regulation of kidney development
Regulates: positively regulates kidney development
Child terms with annotated genes: renal vesicle induction (2); positive regulation of glomerulus development (1)
Aspect: biological process
Evidence codes: IEA electronic annotation; ISS sequence or structural similarity

Genes annotated directly (2):
- SOX8 (SRY-box transcription factor 8): involved in, IEA
- SOX9 (SRY-box transcription factor 9): involved in, ISS

Further genes annotated to more specific terms (1):
- NOG (noggin)
